# negative regulation of epidermal cell differentiation

Organism: Homo sapiens
Source: Harmonizome dataset GO Biological Process Annotations 2023
Set type: biological process
Association: gene-biological process associations from curated gene annotations
Measurement: association by literature curation

Any process that stops, prevents, or reduces the frequency, rate or extent of epidermal cell differentiation. (Gene Ontology, GO_0045605)

Genes (7):
DLL1, GDF3, GRHL2, HOXA7, REG3A, REG3G, SRSF6

Link: http://amigo.geneontology.org/amigo/term/GO_0045605
